Organism: Schizosaccharomyces pombe
Source: PomBase single-locus phenotype annotations

Genes whose perturbation gives this phenotype (9):
- ani1 (FKBP-type peptidyl-prolyl cis-trans isomerase): ani1+ (wild_type, Overexpression, microscopy) PMID:15797925
- dam1 (DASH complex subunit Dam1): dam1delta (deletion, microscopy) PMID:18256284
- dis1 (TOG/XMAP215 microtubule plus end tracking polymerase Dis1): dis1delta (deletion, microscopy) PMID:7628693
- klp2 (kinesin-14 family minus-end directed microtubule motor Klp2): klp2delta (deletion, microscopy) PMID:11694582
- mal3 (microtubule-binding protein Mal3): mal3+ (wild_type, Overexpression, microscopy) PMID:9348288
- nop58 (U3 snoRNP protein Nop58): nop58+ (wild_type, Overexpression, microscopy) PMID:15797925
- pcr1 (DNA-binding transcription factor Pcr1): pcr1+ (wild_type, Overexpression, microscopy) PMID:15797925
- spc7 (outer kinetochore KNL network protein, KNL-1 family member, blinkin, Spc7): spc7-23 (nucleotide_mutation, Not assayed or wild type, microscopy) PMID:17442892
- ucp3 (GTPase-activating protein Ucp3): ucp3+ (wild_type, Overexpression, microscopy) PMID:15797925

Phenotype: separate mitotic half spindles present
A spindle phenotype in which polar microtubules fail to interdigitate properly, and two partially or completely separated microtubule structures, usually V-shaped, each corresponding to one half of the spindle, are present.
Identifier: FYPO:0003305
Synonyms: loss of interdigitation between mitotic half spindles; separate half spindles present during mitosis; separate mitotic half spindles present during vegetative growth
Parent terms: is a abnormal mitotic spindle
